Organism: Homo sapiens
Source: ChEA3 tissue library, brain
Content: genes co-expressed with the factor in samples of this tissue

Co-expressed genes (300):
NPIPA1, GCSHP2, LENG8, AP1G2, CALCOCO1, CTD-3193K9.1, NF1P6, HERC2P2, EZH1, AC138969.4, DDX17, PKD1P6, L3MBTL1, SEC31B, ZNF671, CFLAR, DSCAML1, CHD6, NRBP2, MAN2C1, WASH5P, ARHGAP21, DNAH1, CYP3A7, TUBGCP6,
PPIP5K1, ZSWIM8, RSRP1, AP3B2, GOLGA8B, PKD1, PLEKHG5, OGT, SLC9A5, MADD, GOLGA8A, NUMA1, ACAP3, OGA, PHLDB1, MCF2L, PILRB, TSPOAP1, TRANK1, RGS11, SZT2, SUGP2, L3MBTL2, OBSCN, PKD1P1,
STX16-NPEPL1, NFASC, GRIPAP1, CES4A, MYO15B, DCAF8, KCNT1, GRIK2, UNC80, RP11-1212A22.1, FMNL2, SORBS1, TSPYL2, SPTBN4, CUL9, PNPLA7, SMG1, CCDC57, EIF4A2, PPFIA4, RP11-1212A22.4, DENND3, MROH1, IDUA, RBM5,
ALS2CL, SGSM2, FEZF2, CACNA1B, STAT2, ABCC8, SGSM1, CC2D1A, RPS6KL1, RNF112, USP17L23, MLLT6, KMT2E, SPTAN1, UBAP1L, PPP1R3E, MICAL3, JAKMIP3, SNRNP70, AHSA2P, MAST1, CHD2, CCNL2, SLC4A8, NPIPB5,
ABCC5, PNISR, ABCA5, PDE4DIP, HIP1R, PDIA2, MAPK8IP3, KALRN, SPEG, TPCN1, JMY, RP11-958N24.1, NEU3, FAM228B, CROCC, MINK1, RAP1GAP, UNC79, PGAM4, CAPS2, CCDC78, MAPKBP1, NISCH, PTPRD, PLCH2,
RP11-206L10.2, ZNF471, ZSCAN30, ZNF638, ENO2, SLC25A27, TLE2, SRCIN1, CLASP2, TARBP1, RYR1, MAN2A2, WNK2, ALS2, ACOT11, RDH16, DRC4, SLC27A1, PLXNB1, HECTD4, RUSF1, SCML2P2, RUBCN, MCF2L2, RB1CC1,
HID1, MYORG, ANKS1B, SULT1B1, AMY2B, SH3PXD2A, ZDHHC11B, KCNE4, GPRASP1, GIGYF1, USP11, SH3BP5, PARP6, DMPK, KDM5D, PICK1, MPRIP, FSTL4, FAM153B, ERC1, LRP8, SHANK2, POGZ, MAGI2, ST8SIA5,
ECHDC2, RP11-5A19.5, ZNF532, ATN1, ARHGEF1, SHTN1, ANKRD36, ANKRD36C, CCDC136, GRIN1, PPP1R9A, KIFC2, CYP46A1, PTPN5, MICAL1, H1-0, CACNB4, CH17-472G23.4, CKMT1B, LANCL1, KMT2D, GGT7, NTRK3, CREBZF, XAF1,
CACNA1E, CACNA1A, SLC9A3, TRIM9, PPFIA2, ERVW-1, SHISA9, GARNL3, NR2C2, ASPA, ARHGEF9, WNK1, AL023806.1, ATP9B, MTCL2, MAP7, TMEM212, SPTBN2, TNPO2, GPI, MAP3K12, DOCK3, APBB3, RGN, CACNA1C,
CCDC125, GTF2IP4, CLIP1, KYNU, MBNL2, GNAO1, MYO18A, ESYT3, MYT1L, SLC15A5, INTS3, DNM1, CIT, CHD5, RP11-536C10.3, NEDD4, GRIA1, ATP10B, RABGAP1L, GGA3, ZFYVE28, ZNF385B, SOFU1, DPY19L2P1, FBXO15,
NXF1, HDAC10, UBR4, SYNE1, ARHGEF7, SPTLC3, PTPN4, ERICH3, AKAP8L, RASEF, PATJ, TBC1D8B, CELSR3, CNTNAP1, BMS1P1, JMJD7-PLA2G4B, KCNQ3, FSIP2, RP11-201O14.2, WDPCP, KAT2A, DYNC1LI2, SUN1, TNXB, HERC1,
ASTN2, MARF1, CPT1B, DGKG, YJEFN3, CLK4, SECISBP2L, PRRC2B, ZRANB2, SEC14L5, LYST, USP21, TMEM78, MGRN1, KPNA5, ADD3, GSTM2, FTO, CCDC88B, HDAC5, SCHIP1, ANKRD36B, DNAJB2, TNK2, PHF1

Transcription factor: ANKZF1 (ankyrin repeat and zinc finger peptidyl tRNA hydrolase 1)
